# BG45

Organism: Homo sapiens
Source: Probes & Drugs

Targets (5):
- HDAC1 (histone deacetylase 1): biochemical pActivity 5.64; cellular pActivity 5.7
- HDAC8 (histone deacetylase 8): biochemical pActivity 5.04
- HDAC6 (histone deacetylase 6): biochemical pActivity 4.97
- HDAC2 (histone deacetylase 2): biochemical pActivity 5.63; cellular pActivity 5.66
- HDAC3 (histone deacetylase 3): biochemical pActivity 6.54
